Gene list: Endocannabinoids Role in Sleep Regulation
Species: Homo sapiens
Database: Enrichr library Elsevier Pathway Collection
Set type: genes taking part in a curated pathway
Resource: http://www.transgene.ru/disease-pathways/

Genes (12):
- ITPR1 (inositol 1,4,5-trisphosphate receptor type 1)
- GNAI1 (G protein subunit alpha i1)
- SNAPIN (SNAP associated protein)
- NAPEPLD (N-acyl phosphatidylethanolamine phospholipase D)
- DAGLB (diacylglycerol lipase beta)
- SNAP25 (synaptosome associated protein 25)
- VAMP2 (vesicle associated membrane protein 2)
- FAAH (fatty acid amide hydrolase)
- MGLL (monoglyceride lipase)
- DAGLA (diacylglycerol lipase alpha)
- PLCB1 (phospholipase C beta 1)
- CNR1 (cannabinoid receptor 1)
